# migraine

Organism: Homo sapiens
Source: Harmonizome dataset DISEASES Text-mining Gene-Disease Association Evidence Scores
Set type: disease
Association: gene-disease associations from automated text-mining of biomedical literature
Measurement: association by text-mining

A brain disease that is characterized by moderate to severe headaches, nausea, extreme sensitivity to light and sound and intense unilaterial throbbing or pulsing. (Human Disease Ontology, DOID_6364)

Genes (378):
CACNA1A, GOLPH3, ATP1A2, CALCA, HTR1F, NOTCH3, NOTCH4, KCNK18, RAMP1, NPS, SCN1A, TAC1, PRRT2, CALCRL, HTR1B, TRPV1, FOS, HTR1D, HTR1A, HTR3A, MTHFR, TACR1, P2RX3, HTR2C, SLC6A4,
CLNK, DRD2, HCRT, GABRQ, RNASE2, MAOA, PNKD, VIP, IFT122, HRH3, CXCL9, KCNQ2, TRPM8, DCLK3, MGAM, KNG1, IMPACT, NPY, MAGEE2, ZNF555, KCNA1, SULT1A4, PRDM16, SPAG1, ADCYAP1,
ACE, GRIK1, NXN, CNGA4, KCNG4, POMC, SCN3A, KCNN3, GABRA3, F5, NR0B1, KCNQ3, TREX1, DNAH8, CACNA1E, POLG, TRPA1, CRCP, HCRTR2, PPBP, DBH, NDUFB8, TPH1, SCN8A, KCNQ5,
NOS3, PDE5A, PDPR, KCNAB3, HAS1, PRL, SLC1A3, CACNA1C, TSPAN2, DRD3, ADM, CAMK2A, PER2, RIDA, PF4, MGP, TRPV3, ESR2, CNR1, SUGCT, SULT1A1, MTDH, TNF, SYT14, PER1,
PANX1, MAVS, DRD4, CYP1A2, LEP, CALCB, KCNJ8, EDNRA, NAXE, RHOBTB3, KCNS3, KCNQ4, FICD, IFNB1, DRD5, BET1, BDNF, RAMP2, SCN9A, CSNK1G2, ESR1, TAAR8, CACNB4, NMT1, CNGA2,
CNOT2, LGI1, KIRREL2, ITPK1, GABRE, CAMP, NOS2, DRD1, IL1B, SST, F2, GCH1, LRRC38, RNF112, SLC20A2, CPQ, FAAH, GAL, MEF2D, KCNK12, LRP5, VIPR1, ATP1A4, MIB2, ADORA1,
ANK1, ATP1A3, ADCY2, STX1A, CCK, MYDGF, PDE3B, NGF, ADARB2, COMT, CRP, SCN4A, SLC4A4, TBC1D7, TAAR6, SLC1A2, KARS1, PHACTR3, RAMP3, FUT9, MEP1A, MMP9, HAND2, CYP2D7, MPHOSPH9,
PPIG, TPH2, HTR5A, INTS8, GJD2, IAPP, GABBR2, SNAP25, KCNB2, GRIA3, P2RX1, CYP2D6, ASTN2, NOVA2, GRIN2B, FARP1, INS, MARK3, PTGS2, DEFA4, ANO10, KRIT1, IL6, EPN1, PTGER4,
GINS2, KCNJ9, COQ8A, PROS1, VAT1, NTS, SLC6A3, TH, VARS1, MTHFD1, SLC24A4, ZNF436, IRX4, SLC24A3, MAOB, ATP2C2, NDUFS4, SERPINC1, GNB3, GRM5, CYP4F22, TBX15, HTR6, RICTOR, GNRH1,
AHSG, PDE2A, PNOC, PLAT, EDN1, GC, MID1, PRKCSH, TPT1, WDR13, SH3RF1, TRH, NPTX2, NSDHL, AQP11, HTR7, CYP3A4, KCNA6, SP6, CYP19A1, PEX16, CASQ1, CD79A, MAGEB2, ZNF266,
EDNRB, UGT2B7, GRIA1, PHACTR1, SLC4A3, INSR, MTR, SCN2A, SUDS3, CACNA1B, GABRB3, PTH, SLC25A27, KCNK2, CREB1, UGT1A10, HTR2B, CRH, UGT1A8, TWNK, PRAMEF10, EDN3, UGT1A4, PGR, NSD2,
F2RL1, TAAR1, CES1, GPANK1, XRCC6, KCNQ1, LTA, ALB, MED12, CLEC3B, AKAP5, S100B, SV2A, NR2F6, PARP15, ASIC3, COL4A1, HTR2A, KCNE2, SLC5A8, MAPRE2, GBA2, FBXO44, NSF, HNMT,
PTDSS1, ATAD3C, HES5, POU4F3, HRAS, SLC6A15, HCRTR1, CACNA1S, OR10K1, SLC2A1, PRIMA1, OR4F29, FEN1, GATA4, CAV2, CACNB2, KLHL21, WARS1, PRAMEF6, USO1, NCF4, PGF, MARK1, PEX2, SLC5A4,
KCNJ10, NRIP1, SCN5A, ANK3, GRIK4, CLCN2, PNMA1, ARX, MYO5A, MRS2, CD3E, ASL, ATP11A, CACNA1F, MTRR, ATP13A2, CACNA1G, KCNJ5, ROCK2, NDUFS2, CASK, NHLRC1, PDXP, SRRM2, CD72,
HVCN1, CYP4V2, FXYD1, KIR2DL3, HPSE2, KIR2DL1, TGFBR2, ASPA, SEM1, IL1A, ASIC1, CASQ2, CD70, ARHGEF12, GNAQ, SULT2B1, KCNJ1, VWF, SERPINB6, GNE, CST7, MFGE8, PENK, RPS19, ATP1A1,
ARG1, SKP1, TIMP2
